Organism: Homo sapiens
Source: miEAA, NPInter mature

microRNAs (17):
hsa-miR-185-3p, hsa-miR-214-5p, hsa-miR-27b-3p, hsa-miR-28-3p, hsa-miR-299-3p, hsa-miR-3139, hsa-miR-3167, hsa-miR-424-5p, hsa-miR-4306, hsa-miR-431-5p, hsa-miR-4644, hsa-miR-488-3p, hsa-miR-494-3p, hsa-miR-543, hsa-miR-665, hsa-miR-7-2-3p, hsa-miR-708-3p

microRNA set: ATP6V1E2
